Organism: Homo sapiens
Source: miEAA, miRTarBase mature

microRNAs (4):
- hsa-miR-335-5p
- hsa-miR-5699-5p
- hsa-miR-6793-3p
- hsa-miR-4632-3p

microRNA set: RASL10A
